Disease: cerebellar ataxia type 48
Species: Danio rerio
Database: Alliance of Genome Resources disease annotations
Description: An autosomal dominant cerebellar ataxia characterized by mid-adult onset of gait ataxia and/or cognitive-affective symptoms that has material basis in heterozygous mutation in the STUB1 gene on chromosome 16p13.3.
Identifier: DOID:0111746
Synonyms: SCA48; spinocerebellar ataxia 48
Parent terms: is a autosomal dominant cerebellar ataxia
Evidence codes: IEA electronic annotation

Associated genes (1):
- stub1 (STIP1 homology and U-Box containing protein 1): implicated via orthology, IEA based on STUB1 (Hsa)
